# KMT2D (lysine methyltransferase 2D)

Organism: Homo sapiens
Source: TFLink, small-scale evidence

Targets (2):
- PTGS1 (prostaglandin-endoperoxide synthase 1): inferred by curator [TRRUST]; PMID 29087512, 19570036
- HOXC6 (homeobox C6): inferred by curator [TRRUST]; PMID 29087512, 21683083
